Organism: Bos taurus
Source: Gene Ontology annotations
Aspect: molecular function
Evidence codes: IEA electronic annotation

Genes annotated directly (1):
- TSR3 (TSR3 ribosome maturation factor): enables, IEA

GO term: rRNA small subunit aminocarboxypropyltransferase activity
Catalysis of the reaction: N1-methylpseudouridine in small subunit rRNA + S-adenosyl-L-methionine = H+ + N1-methyl-N3-[(3S)-3-amino-3-carboxypropyl]pseudouridine in small subunit rRNA + S-methyl-5'-thioadenosine.
Identifier: GO:0106388
Parent terms: is a transferase activity, transferring alkyl or aryl (other than methyl) groups; is a catalytic activity, acting on a rRNA
